middle ear (part 1 of 2)
Mus musculus, Alliance of Genome Resources curated wild-type expression

Identifier: EMAPA:17000
Parent terms: part of ear
Child terms with annotated genes: middle ear mesenchyme (28); tubotympanic recess (9); pharyngo-tympanic tube (264); ossicle (19); middle ear epithelium (12); ossicle cartilage condensation (3); ossicle pre-cartilage condensation (15); joint of auditory ossicle (3)
Aspect: anatomical structure

Genes expressed here (707):
- Aadac: (TS22, RNA in situ) PMID:14681479
- Aass: (TS22, RNA in situ) PMID:14681479
- Abcc4: (TS22, RNA in situ) PMID:14681479
- Abcf2: (TS22, RNA in situ) PMID:14681479
- Abracl: (TS22, RNA in situ) PMID:14681479
- Acaa1a: (TS22, RNA in situ) PMID:14681479
- Acaa2: (TS22, RNA in situ) PMID:14681479
- Acaca: (TS22, RNA in situ) PMID:14681479
- Acad8: (TS22, RNA in situ) PMID:14681479
- Acad9: (TS22, RNA in situ) PMID:14681479
- Acadl: (TS22, RNA in situ) PMID:14681479
- Acadm: (TS22, RNA in situ) PMID:14681479
- Acat2 (acetyl-Coenzyme A acetyltransferase 2): (TS22, RNA in situ) PMID:14681479
- Acly: (TS22, RNA in situ) PMID:14681479
- Aco2: (TS22, RNA in situ) PMID:14681479
- Acot1 (acyl-CoA thioesterase 1): (TS22, RNA in situ) PMID:14681479
- Acot2: (TS22, RNA in situ) PMID:14681479
- Acox1: (TS22, RNA in situ) PMID:14681479
- Acp1: (TS22, RNA in situ) PMID:14681479
- Acsl3: (TS22, RNA in situ) PMID:14681479
- Acsl5: (TS22, RNA in situ) PMID:14681479
- Acss1: (TS22, RNA in situ) PMID:14681479
- Actc1 (actin, alpha, cardiac muscle 1): (TS22, RNA in situ) PMID:14681479
- Actr10: (TS22, RNA in situ) PMID:14681479
- Adar: (TS22, RNA in situ) PMID:14681479
- Adat1: (TS22, RNA in situ) PMID:14681479
- Adi1: (TS22, RNA in situ) PMID:14681479
- Adsl: (TS22, RNA in situ) PMID:14681479
- Aff3: (TS22, RNA in situ) PMID:14681479
- Aff4: (TS22, RNA in situ) PMID:14681479
- Agpat3: (TS22, RNA in situ) PMID:14681479
- Agps: (TS22, RNA in situ) PMID:14681479
- Ahcyl1: (TS22, RNA in situ) PMID:14681479
- AI606473 (expressed sequence AI606473): (TS22, RNA in situ) PMID:14681479
- Ak2: (TS22, RNA in situ) PMID:14681479
- Ak3: (TS22, RNA in situ) PMID:14681479
- Ak4: (TS22, RNA in situ) PMID:14681479
- Akap8: (TS22, RNA in situ) PMID:14681479
- Akr1c6 (aldo-keto reductase family 1, member C6): (TS23, RNA in situ) PMID:21267068
- Aldh1a3: (TS22, RNA in situ) PMID:14681479
- Aldh3b2: (TS22, RNA in situ) PMID:14681479
- Aldh4a1: (TS22, RNA in situ) PMID:14681479
- Aldh7a1: (TS22, RNA in situ) PMID:14681479
- Aldoa: (TS22, RNA in situ) PMID:14681479
- Ano1 (anoctamin 1, calcium activated chloride channel): (TS22, RNA in situ) PMID:14681479
- Anp32a: (TS22, RNA in situ) PMID:14681479
- Anpep: (TS22, RNA in situ) PMID:14681479
- Anxa11: (TS22, RNA in situ) PMID:14681479
- Ap2m1: (TS22, RNA in situ) PMID:14681479
- Aprt: (TS22, RNA in situ) PMID:14681479
- Arf3: (TS22, RNA in situ) PMID:14681479
- Arg1: (TS22, RNA in situ) PMID:14681479
- Arg2: (TS22, RNA in situ) PMID:14681479
- Arhgap11a (Rho GTPase activating protein 11A): (TS22, RNA in situ) PMID:14681479
- Arhgap5: (TS22, RNA in situ) PMID:14681479; (TS22, RNA in situ) PMID:17953485
- Arid1a: (TS22, RNA in situ) PMID:14681479
- Arid1b (AT-rich interaction domain 1B): (TS22, RNA in situ) PMID:14681479
- Art1 (ADP-ribosyltransferase 1): (TS22, RNA in situ) PMID:14681479
- Ascl2: (TS22, RNA in situ) PMID:14681479
- Aspa: (TS22, RNA in situ) PMID:14681479
- Ass1: (TS22, RNA in situ) PMID:14681479
- Atf6b: (TS22, RNA in situ) PMID:14681479
- Atic: (TS22, RNA in situ) PMID:14681479
- Atm: (TS22, RNA in situ) PMID:14681479
- Atp1a1: (TS22, RNA in situ) PMID:14681479
- Atp5f1a: (TS22, RNA in situ) PMID:14681479
- Atp5f1c: (TS22, RNA in situ) PMID:14681479
- Atp5mc3: (TS22, RNA in situ) PMID:14681479
- Atp5pb: (TS22, RNA in situ) PMID:14681479
- Atp5pd: (TS22, RNA in situ) PMID:14681479
- Atp5pf: (TS22, RNA in situ) PMID:14681479
- Atp6v1d: (TS22, RNA in situ) PMID:14681479
- Atp6v1h: (TS22, RNA in situ) PMID:14681479
- Auts2: (TS22, RNA in situ) PMID:14681479
- B3galnt1: (TS22, RNA in situ) PMID:14681479
- Bcat2: (TS22, RNA in situ) PMID:14681479
- Bckdhb: (TS22, RNA in situ) PMID:14681479
- Bdh1: (TS22, RNA in situ) PMID:14681479
- Bdnf: (TS22, RNA in situ) PMID:17953485; (TS22, RNA in situ) PMID:14681479
- Bdp1: (TS22, RNA in situ) PMID:14681479
- Bhlhe22: (TS22, RNA in situ) PMID:14681479
- Birc5: (TS22, RNA in situ) PMID:14681479
- Blvrb: (TS22, RNA in situ) PMID:14681479
- Bmi1 (Bmi1 proto-oncogene, polycomb ring finger): (TS22, RNA in situ) PMID:14681479
- Bmp4: (TS20, RNA in situ) PMID:12701100; (TS22, RNA in situ) PMID:14681479
- Bmpr1a: (TS22, RNA in situ) PMID:14681479
- Bnip3l: (TS22, RNA in situ) PMID:14681479
- Boc: (TS23, RNA in situ) PMID:29139542
- Brwd1: (TS22, RNA in situ) PMID:14681479
- Btf3 (basic transcription factor 3): (TS22, RNA in situ) PMID:14681479
- Btf3l4 (basic transcription factor 3-like 4): (TS22, RNA in situ) PMID:14681479
- Bub1: (TS22, RNA in situ) PMID:14681479
- C1galt1: (TS22, RNA in situ) PMID:14681479
- Ca12: (TS22, RNA in situ) PMID:14681479
- Ca15: (TS22, RNA in situ) PMID:14681479
- Ca8: (TS22, RNA in situ) PMID:14681479
- Calb1: (TS22, RNA in situ) PMID:14681479; (TS22, RNA in situ) PMID:17953485
- Calm1: (TS22, RNA in situ) PMID:14681479
- Calm2: (TS22, RNA in situ) PMID:14681479
- Cars1: (TS22, RNA in situ) PMID:14681479
- Cbfb: (TS22, RNA in situ) PMID:14681479
- Cbx1: (TS22, RNA in situ) PMID:14681479
- Ccna2 (cyclin A2): (TS22, RNA in situ) PMID:14681479
- Ccnd2 (cyclin D2): (TS22, RNA in situ) PMID:14681479
- Ccnl2: (TS22, RNA in situ) PMID:14681479
- Cd38: (TS22, RNA in situ) PMID:14681479
- Cdc14a: (TS22, RNA in situ) PMID:14681479
- Cdca7: (TS22, RNA in situ) PMID:14681479
- Cdh1: (TS22, RNA in situ) PMID:14681479
- Cdh11: (TS27, immunohistochemistry) PMID:29967341; (TS22, RNA in situ) PMID:14681479
- Cdh2: (TS22, RNA in situ) PMID:14681479
- Cdh5: (TS22, RNA in situ) PMID:14681479
- Cdh6: (TS22, RNA in situ) PMID:14681479
- Cdk1: (TS22, RNA in situ) PMID:14681479
- Cdk4: (TS22, RNA in situ) PMID:14681479
- Cdkn1c: (TS22, RNA in situ) PMID:14681479
- Cdo1: (TS22, RNA in situ) PMID:14681479
- Cdon: (TS23, RNA in situ) PMID:29139542
- Cds1 (CDP-diacylglycerol synthase 1): (TS22, RNA in situ) PMID:14681479
- Cfap410: (TS22, RNA in situ) PMID:14681479
- Chaf1b: (TS22, RNA in situ) PMID:14681479
- Chd2: (TS22, RNA in situ) PMID:14681479
- Chrna4: (TS22, RNA in situ) PMID:14681479; (TS22, RNA in situ) PMID:17953485
- Chst15: (TS22, RNA in situ) PMID:14681479
- Cited2: (TS22, RNA in situ) PMID:14681479
- Cldn8 (claudin 8): (TS22, RNA in situ) PMID:14681479
- Clu: (TS22, RNA in situ) PMID:14681479
- Clybl: (TS22, RNA in situ) PMID:14681479
- Cmas: (TS22, RNA in situ) PMID:14681479
- Cnot1: (TS22, RNA in situ) PMID:14681479
- Cnot6: (TS22, RNA in situ) PMID:14681479
- Cntn3: (TS22, RNA in situ) PMID:14681479
- Col18a1: (TS22, RNA in situ) PMID:14681479
- Col4a1: (TS22, RNA in situ) PMID:14681479
- Comt: (TS22, RNA in situ) PMID:14681479
- Copg1: (TS22, RNA in situ) PMID:14681479
- Cops2: (TS22, RNA in situ) PMID:14681479
- Cox4i1: (TS22, RNA in situ) PMID:14681479
- Cox6b1: (TS22, RNA in situ) PMID:14681479
- Cox6c (cytochrome c oxidase subunit 6C): (TS22, RNA in situ) PMID:14681479
- Cox7b: (TS22, RNA in situ) PMID:14681479
- Coxfa4: (TS22, RNA in situ) PMID:14681479
- Cpd: (TS22, RNA in situ) PMID:14681479
- Cpt2: (TS22, RNA in situ) PMID:14681479
- Cpz: (TS22, RNA in situ) PMID:14681479
- Crabp1 (cellular retinoic acid binding protein I): (TS22, RNA in situ) PMID:14681479
- Crls1: (TS22, RNA in situ) PMID:14681479
- Crtc2: (TS22, RNA in situ) PMID:14681479
- Cs: (TS22, RNA in situ) PMID:14681479
- Csgalnact1 (chondroitin sulfate N-acetylgalactosaminyltransferase 1): (TS22, RNA in situ) PMID:14681479
- Csl: (TS22, RNA in situ) PMID:14681479
- Csnk2a1: (TS22, RNA in situ) PMID:14681479
- Csnk2a2: (TS22, RNA in situ) PMID:14681479
- Csrp1: (TS22, RNA in situ) PMID:14681479
- Cstb: (TS22, RNA in situ) PMID:14681479
- Ctnna1: (TS22, RNA in situ) PMID:14681479
- Ctnnb1: (TS22, RNA in situ) PMID:14681479
- Cux1: (TS22, RNA in situ) PMID:14681479
- Cyp26b1: (TS22, RNA in situ) PMID:14681479
- Cyp3a11: (TS22, RNA in situ) PMID:14681479
- Cyp4f13: (TS22, RNA in situ) PMID:14681479
- Dars1: (TS22, RNA in situ) PMID:14681479
- Dazap1: (TS22, RNA in situ) PMID:14681479
- Dbt: (TS22, RNA in situ) PMID:14681479
- Dclk2: (TS22, RNA in situ) PMID:14681479
- Dct: (TS22, RNA in situ) PMID:14681479
- Ddx3x: (TS22, RNA in situ) PMID:14681479
- Ddx5: (TS22, RNA in situ) PMID:14681479
- Dgat2: (TS22, RNA in situ) PMID:14681479
- Dgka: (TS22, RNA in situ) PMID:14681479
- Dgkg: (TS22, RNA in situ) PMID:14681479
- Dgkz: (TS22, RNA in situ) PMID:14681479
- Dhcr24: (TS22, RNA in situ) PMID:14681479
- Dhrs3 (dehydrogenase/reductase 3): (TS22, RNA in situ) PMID:14681479
- Dicer1: (TS22, RNA in situ) PMID:14681479
- Dkk4: (TS22, RNA in situ) PMID:14681479
- Dld: (TS22, RNA in situ) PMID:14681479
- Dlst: (TS22, RNA in situ) PMID:14681479
- Dlx2: (TS22, RNA in situ) PMID:14681479
- Dlx3: (TS22, RNA in situ) PMID:14681479
- Dmrta2: (TS22, RNA in situ) PMID:14681479
- Dnmt1: (TS22, RNA in situ) PMID:14681479
- Dnmt3l: (TS22, RNA in situ) PMID:14681479
- Dpf2 (double PHD fingers 2): (TS22, RNA in situ) PMID:14681479
- Dpm1: (TS22, RNA in situ) PMID:14681479
- Dpyd: (TS22, RNA in situ) PMID:14681479
- Dpysl4: (TS22, RNA in situ) PMID:14681479
- Drd1 (dopamine receptor D1): (TS22, RNA in situ) PMID:14681479
- Drd2: (TS22, RNA in situ) PMID:14681479
- Dtd1: (TS22, RNA in situ) PMID:14681479
- Dusp10: (TS22, RNA in situ) PMID:14681479
- Dusp14: (TS22, RNA in situ) PMID:14681479
- Dusp16: (TS22, RNA in situ) PMID:14681479
- Dusp6: (TS19, RNA in situ) PMID:11960712
- Dusp7: (TS26, RNA in situ) PMID:18058922
- Dusp9: (TS22, RNA in situ) PMID:14681479
- E2f3 (E2F transcription factor 3): (TS22, RNA in situ) PMID:14681479
- E2f4 (E2F transcription factor 4): (TS22, RNA in situ) PMID:14681479
- E2f6: (TS22, RNA in situ) PMID:14681479
- Echs1: (TS22, RNA in situ) PMID:14681479
- Efna1: (TS22, RNA in situ) PMID:14681479
- Efna2: (TS22, RNA in situ) PMID:14681479
- Efna3 (ephrin A3): (TS22, RNA in situ) PMID:14681479
- Efna5: (TS22, RNA in situ) PMID:14681479
- Efnb3 (ephrin B3): (TS22, RNA in situ) PMID:14681479
- Ehmt2 (euchromatic histone lysine N-methyltransferase 2): (TS22, RNA in situ) PMID:14681479
- Elf1: (TS22, RNA in situ) PMID:14681479
- Elf2: (TS22, RNA in situ) PMID:14681479
- Elf4 (E74 like ETS transcription factor 4): (TS22, RNA in situ) PMID:14681479
- Elovl6: (TS22, RNA in situ) PMID:14681479
- Enc1: (TS22, RNA in situ) PMID:14681479
- Eno1: (TS22, RNA in situ) PMID:14681479
- Eno3: (TS22, RNA in situ) PMID:14681479
- Enpp2 (ectonucleotide pyrophosphatase/phosphodiesterase 2): (TS22, RNA in situ) PMID:14681479
- Epcam: (TS22, RNA in situ) PMID:14681479
- Epha4: (TS22, RNA in situ) PMID:14681479
- Epha7: (TS22, RNA in situ) PMID:14681479
- Ephb2: (TS22, RNA in situ) PMID:14681479
- Eps8l3: (TS22, RNA in situ) PMID:14681479
- Erh: (TS22, RNA in situ) PMID:14681479
- Esco2: (TS22, RNA in situ) PMID:14681479
- Esr1: (TS22, RNA in situ) PMID:14681479
- Etfa: (TS22, RNA in situ) PMID:14681479
- Etv6 (ets variant 6): (TS22, RNA in situ) PMID:14681479
- Eva1c: (TS22, RNA in situ) PMID:14681479
- Extl3: (TS22, RNA in situ) PMID:14681479
- Eya1: (TS20, RNA in situ) PMID:18219393; (TS21, RNA in situ) PMID:9020840
- Eya4: (TS20, RNA in situ) PMID:18219393
- Ezr (ezrin): (TS22, RNA in situ) PMID:14681479
- Fam114a2: (TS22, RNA in situ) PMID:14681479
- Fars2: (TS22, RNA in situ) PMID:14681479
- Fasn: (TS22, RNA in situ) PMID:14681479
- Fdps: (TS22, RNA in situ) PMID:14681479
- Fgf10: (TS22, RNA in situ) PMID:14681479
- Fgf11: (TS22, RNA in situ) PMID:14681479
- Fgf18: (TS22, RNA in situ) PMID:14681479
- Fgf9: (TS22, RNA in situ) PMID:14681479
- Fgfr2 (fibroblast growth factor receptor 2): (TS22, RNA in situ) PMID:14681479
- Fgfr3: (TS22, RNA in situ) PMID:14681479
- Fh1 (fumarate hydratase 1): (TS22, RNA in situ) PMID:14681479
- Fhl1: (TS22, RNA in situ) PMID:14681479
- Foxa1: (TS22, RNA in situ) PMID:14681479
- Foxc2: (TS22, RNA in situ) PMID:14681479
- Foxd3: (TS22, RNA in situ) PMID:14681479
- Foxi1: (TS22, RNA in situ) PMID:14681479
- Foxm1: (TS22, RNA in situ) PMID:14681479
- Frzb: (TS22, RNA in situ) PMID:14681479
- Fth1 (ferritin heavy polypeptide 1): (TS22, RNA in situ) PMID:14681479
- Fubp3: (TS22, RNA in situ) PMID:14681479
- Fyn: (TS22, RNA in situ) PMID:14681479
- Fzd10: (TS22, RNA in situ) PMID:14681479
- Fzd6: (TS22, RNA in situ) PMID:14681479
- Fzd7: (TS22, RNA in situ) PMID:14681479
- G3bp1: (TS22, RNA in situ) PMID:14681479
- Gabpa: (TS22, RNA in situ) PMID:14681479
- Gabrb1: (TS22, RNA in situ) PMID:17953485; (TS22, RNA in situ) PMID:14681479
- Galk1: (TS22, RNA in situ) PMID:14681479
- Galnt18: (TS22, RNA in situ) PMID:14681479
- Galnt7: (TS22, RNA in situ) PMID:14681479
- Ganab: (TS22, RNA in situ) PMID:14681479
- Gapdh (glyceraldehyde-3-phosphate dehydrogenase): (TS22, RNA in situ) PMID:14681479
- Gart: (TS22, RNA in situ) PMID:14681479
- Gas1: (TS23, RNA in situ) PMID:29139542; (TS22, RNA in situ) PMID:14681479
- Gas5: (TS22, RNA in situ) PMID:14681479
- Gata3 (GATA binding protein 3): (TS22, RNA in situ) PMID:14681479
- Gcat: (TS22, RNA in situ) PMID:14681479
- Gch1: (TS22, RNA in situ) PMID:14681479
- Gcnt1: (TS22, RNA in situ) PMID:14681479
- Gdf5: (TS23, RNA in situ) PMID:29139542; (TS22, RNA in situ) PMID:18053235
- Gdi2: (TS22, RNA in situ) PMID:14681479
- Gfap: (TS22, RNA in situ) PMID:14681479
- Ghitm: (TS22, RNA in situ) PMID:14681479
- Gins1: (TS22, RNA in situ) PMID:14681479
- Gja1: (TS22, RNA in situ) PMID:14681479
- Gjb2: (TS22, RNA in situ) PMID:14681479
- Gldc: (TS22, RNA in situ) PMID:14681479
- Glul: (TS22, RNA in situ) PMID:14681479
- Gm20186: (TS22, RNA in situ) PMID:14681479
- Gmppb: (TS22, RNA in situ) PMID:14681479
- Gmpr2: (TS22, RNA in situ) PMID:14681479
- Gmps: (TS22, RNA in situ) PMID:14681479
- Gnai2: (TS22, RNA in situ) PMID:14681479
- Gnpat: (TS22, RNA in situ) PMID:14681479
- Golga4: (TS22, RNA in situ) PMID:14681479
- Got1: (TS22, RNA in situ) PMID:14681479
- Gpam: (TS22, RNA in situ) PMID:14681479
- Gpd2: (TS22, RNA in situ) PMID:14681479
- Gpi1: (TS22, RNA in situ) PMID:14681479
- Gpld1: (TS22, RNA in situ) PMID:14681479
- Gpx1: (TS22, RNA in situ) PMID:14681479
- Gpx3: (TS22, RNA in situ) PMID:14681479
- Gpx6: (TS22, RNA in situ) PMID:14681479
- Grhl2: (TS22, RNA in situ) PMID:14681479
- Grin1: (TS22, RNA in situ) PMID:17953485; (TS22, RNA in situ) PMID:14681479
- Gstm2: (TS22, RNA in situ) PMID:14681479
- Gstz1: (TS22, RNA in situ) PMID:14681479
- Gsx1: (TS22, RNA in situ) PMID:14681479
- Gtf2e1: (TS22, RNA in situ) PMID:14681479
- Gtf3c2: (TS22, RNA in situ) PMID:14681479
- Gucy1a1 (guanylate cyclase 1, soluble, alpha 1): (TS22, RNA in situ) PMID:14681479
- Gucy1b1: (TS22, RNA in situ) PMID:14681479
- Guk1: (TS22, RNA in situ) PMID:14681479
- Gys1: (TS22, RNA in situ) PMID:14681479
- Hadh: (TS22, RNA in situ) PMID:14681479
- Hadha: (TS22, RNA in situ) PMID:14681479
- Hagh: (TS22, RNA in situ) PMID:14681479
- Hand2: (TS21, RNA in situ) PMID:12729557
- Hap1: (TS22, RNA in situ) PMID:14681479
- Hars1: (TS22, RNA in situ) PMID:14681479
- Has2: (TS22, RNA in situ) PMID:14681479
- Haus6: (TS22, RNA in situ) PMID:14681479
- Hes3: (TS22, RNA in situ) PMID:14681479
- Hes6: (TS22, RNA in situ) PMID:14681479
- Hgd (homogentisate 1, 2-dioxygenase): (TS22, RNA in situ) PMID:14681479
- Hipk2: (TS22, RNA in situ) PMID:14681479
- Hk1: (TS22, RNA in situ) PMID:14681479
- Hk2: (TS22, RNA in situ) PMID:14681479
- Hkdc1: (TS22, RNA in situ) PMID:14681479
- Hmgcs1 (3-hydroxy-3-methylglutaryl-Coenzyme A synthase 1): (TS22, RNA in situ) PMID:14681479
- Hmgn1: (TS22, RNA in situ) PMID:14681479
- Hmox2: (TS22, RNA in situ) PMID:14681479
- Hnf4a: (TS22, RNA in situ) PMID:14681479
- Hnrnpdl: (TS22, RNA in situ) PMID:14681479
- Homer1: (TS22, RNA in situ) PMID:14681479
- Hoxa2: (TS22, RNA in situ) PMID:14681479
- Hpgds: (TS22, RNA in situ) PMID:14681479
- Hprt1: (TS22, RNA in situ) PMID:14681479
- Hs6st1 (heparan sulfate 6-O-sulfotransferase 1): (TS22, RNA in situ) PMID:14681479
- Hsd17b10: (TS22, RNA in situ) PMID:14681479
- Hsd17b12: (TS22, RNA in situ) PMID:14681479
- Hspb7: (TS22, RNA in situ) PMID:14681479
- Hspb8: (TS22, RNA in situ) PMID:14681479
- Iars1: (TS22, RNA in situ) PMID:14681479
- Iars2: (TS22, RNA in situ) PMID:14681479
- Ide: (TS22, RNA in situ) PMID:14681479
- Idh1: (TS22, RNA in situ) PMID:14681479
- Idh3a: (TS22, RNA in situ) PMID:14681479
- Idh3b: (TS22, RNA in situ) PMID:14681479
- Idh3g: (TS22, RNA in situ) PMID:14681479
- Idi1: (TS22, RNA in situ) PMID:14681479
- Ifngr2: (TS22, RNA in situ) PMID:14681479
- Igf1: (TS22, RNA in situ) PMID:14681479
- Igf2 (insulin-like growth factor 2): (TS22, RNA in situ) PMID:14681479
- Il10rb: (TS22, RNA in situ) PMID:14681479
- Impa2: (TS22, RNA in situ) PMID:14681479
- Ip6k1: (TS22, RNA in situ) PMID:14681479
- Ip6k2: (TS22, RNA in situ) PMID:14681479
- Irx1 (Iroquois homeobox 1): (TS22, RNA in situ) PMID:14681479
- Irx2: (TS22, RNA in situ) PMID:14681479
- Itga3: (TS22, RNA in situ) PMID:14681479
- Ivd: (TS22, RNA in situ) PMID:14681479
- Jarid2 (jumonji and AT-rich interaction domain containing 2): (TS22, RNA in situ) PMID:14681479
- Kcnj15: (TS22, RNA in situ) PMID:14681479
- Kdm1b: (TS22, RNA in situ) PMID:14681479
- Kif11: (TS22, RNA in situ) PMID:14681479
- Kif15: (TS22, RNA in situ) PMID:14681479
- Kif4: (TS22, RNA in situ) PMID:14681479
- Kif5b: (TS22, RNA in situ) PMID:14681479
- Kifc1: (TS22, RNA in situ) PMID:14681479
- Kifc5b (kinesin family member C5B): (TS22, RNA in situ) PMID:14681479
- Kitl: (TS22, RNA in situ) PMID:14681479
- Kpna2: (TS22, RNA in situ) PMID:14681479
- Kremen1: (TS22, RNA in situ) PMID:14681479
- Kyat1: (TS22, RNA in situ) PMID:14681479
- L3mbtl1: (TS22, RNA in situ) PMID:14681479
- Lamc1: (TS22, RNA in situ) PMID:14681479
- Lancl1: (TS22, RNA in situ) PMID:14681479
- Lap3: (TS22, RNA in situ) PMID:14681479
- Ldha: (TS22, RNA in situ) PMID:14681479
- Ldhc: (TS22, RNA in situ) PMID:14681479
